Organism: Homo sapiens
Source: DrugCentral

Targets (10):
- SCN10A (sodium voltage-gated channel alpha subunit 10): blocker; mechanism of action; ion channel
- SCN11A (sodium voltage-gated channel alpha subunit 11): blocker; mechanism of action; ion channel
- SCN1A (sodium voltage-gated channel alpha subunit 1): blocker; mechanism of action; ion channel
- SCN2A (sodium voltage-gated channel alpha subunit 2): blocker; mechanism of action; ion channel
- SCN3A (sodium voltage-gated channel alpha subunit 3): blocker; mechanism of action; ion channel
- SCN4A (sodium voltage-gated channel alpha subunit 4): blocker; mechanism of action; ion channel
- SCN5A (sodium voltage-gated channel alpha subunit 5): blocker; mechanism of action; ion channel
- SCN7A (sodium voltage-gated channel alpha subunit 7): blocker; mechanism of action; ion channel
- SCN8A (sodium voltage-gated channel alpha subunit 8): blocker; mechanism of action; ion channel
- SCN9A (sodium voltage-gated channel alpha subunit 9): blocker; mechanism of action; ion channel

Compound: ethotoin
